Compounds and their targets, DGIdb
Organism: Homo sapiens

CARIPRAZINE: CYP2D6 (FDA, PharmGKB); DRD2 (agonist; GuideToPharmacology, TTD, TdgClinicalTrial); DRD3 (agonist; GuideToPharmacology, TdgClinicalTrial)
VALBENAZINE: CYP2D6 (FDA, PharmGKB); SLC18A2 (inhibitor; ChEMBL, TTD, TdgClinicalTrial)
DEUTETRABENAZINE: CYP2D6 (FDA, PharmGKB); SLC18A2 (inhibitor; GuideToPharmacology, TTD)
NETUPITANT: CYP2D6 (FDA, PharmGKB); TACR1 (inhibitor; ChEMBL, GuideToPharmacology, TTD); HTR3A (inhibitor; ChEMBL, TEND, TTD, TdgClinicalTrial)
hydroxyamitriptyline: CYP2D6 (PharmGKB)
dextromethorphan hydrobromide / bupropion hydrochloride: CYP2D6 (PharmGKB)
noroxycodone: CYP2D6 (PharmGKB)
n-desmethyltramadol: CYP2D6 (PharmGKB)
n,o-didesmethyltramadol: CYP2D6 (PharmGKB)
2-hydroxymethyl olanzapine: CYP2D6 (PharmGKB)
FLUOXETINE / OLANZAPINE: CYP2D6 (PharmGKB)
VERNAKALANT: CYP2D6 (PharmGKB)
SOLANIDINE: CYP2D6 (PharmGKB)
SPARTEINE: CYP2D6 (PharmGKB)
UMECLIDINIUM BROMIDE/VILANTEROL: CYP2D6 (PharmGKB)
desethyl hydroxychloroquine: CYP2D6 (PharmGKB)
MEPHEDRONE: CYP2D6 (PharmGKB)
Opium derivatives and expectorants: CYP2D6 (PharmGKB)
ACETAMINOPHEN / CAFFEINE / DIHYDROCODEINE: CYP2D6 (PharmGKB)
DEXTROMETHORPHAN/QUINIDINE: CYP2D6 (PharmGKB)
ETHYLMORPHINE: CYP2D6 (PharmGKB)
desmethyl clomipramine: CYP2D6 (PharmGKB); CYP2C19 (PharmGKB)
ACETAMINOPHEN / CODEINE: CYP2D6 (PharmGKB); G6PD (PharmGKB)
Paracetamol, combinations excl. Psycholeptics (Vicks MediNait Sirup): CYP2D6 (PharmGKB); G6PD (PharmGKB)
VILOXAZINE: CYP2D6 (PharmGKB); SLCO1B1 (PharmGKB)
COMPOUND 46C [PMID: 29350534]: CYP2D6 (inhibitor; GuideToPharmacology); CXCR4 (inhibitor; GuideToPharmacology)
METACETAMOL: CYP2E1 (DTC)
PHENETHYL ISOCYANATE: CYP2E1 (DTC)
PERFLUBRON: CYP2E1 (NCI)
acetaminophen sulfate: CYP2E1 (PharmGKB)
PYRIDOXAL PHOSPHATE ANHYDROUS: CYP2E1 (PharmGKB); F2 (TTD); ABAT (TTD)
12-IMIDAZOLYL-1-DODECANOL: CYP2E1 (inhibitor; GuideToPharmacology)
COMPOUND 23 [PMID: 17125252]: CYP2E1 (inhibitor; GuideToPharmacology); CYP2A6 (inhibitor; GuideToPharmacology)
COMPOUND 4 [PMID: 16495056]: CYP2J2 (inhibitor; GuideToPharmacology)
Cobicistat/darunavir: CYP3A (TTD)
RILMENIDINE HEMIFUMARATE: CYP3A4 (DTC)
TCMDC-135909: CYP3A4 (DTC)
2-(2-AMINOETHYL)ISOTHIOUREA DIHYDROBROMIDE: CYP3A4 (DTC)
PIMPINELLIN: CYP3A4 (DTC)
ALTHIAZIDE: CYP3A4 (DTC)
